# muscle cell of A1-7 ventral longitudinal muscle 2

Organism: Drosophila melanogaster
Source: Alliance of Genome Resources curated wild-type expression

Any muscle cell (FBbt:00005074) that is part of some A1-7 ventral longitudinal muscle 2 (FBbt:00058431).

Genes expressed here (12):
- CaMKII (Calcium/calmodulin-dependent protein kinase II): (embryonic stage 17, immunohistochemistry) PMID:12617966; (embryonic stage 17(iv), immunohistochemistry) PMID:12617966
- CG6867 (uncharacterized protein): (embryonic stage 16, RNA in situ) PMID:17764943
- Wnt4 (Wnt oncogene analog 4): (embryonic stage 16, RNA in situ) PMID:17764943
- Ip6k (Inositol hexakisphosphate kinase): (third instar larval stage, in situ reporter)
- NT1 (Neurotrophin 1): (embryonic stage, RNA in situ) PMID:19018662
- spz5 (spatzle 5): (embryonic stage, RNA in situ) PMID:19018662
- l(3)H94 (lethal (3) H94): (embryonic stage 17, in situ reporter) PMID:9331349; (embryonic stage 14, in situ reporter) PMID:9331349; 3 more
- side-VI (sidestep VI): (embryonic stage 16, RNA in situ) PMID:28829740
- Drl-2 (Derailed 2): (embryonic stage 16, RNA in situ) PMID:17764943
- Sulf1 (Sulfated): (embryonic stage 16, RNA in situ) PMID:17764943
- Tl (Toll): (embryonic stage 16, in situ reporter) PMID:20504957
- ko (knockout): (embryonic stage 16, RNA in situ) PMID:17764943

Further genes annotated to more specific terms (1):
- mtSSB (mitochondrial single stranded DNA-binding protein)

Identifier: FBbt:00000603
Synonyms: A1-7 vio1 cell; A1-7 VL2 cell; muscle cell of A1-7 ventral internal oblique 1
Parent terms: is a A1-7 ventral longitudinal muscle cell; is a muscle cell of ventral longitudinal muscle 2; part of A1-7 ventral longitudinal muscle 2
Child terms with annotated genes: muscle cell of abdominal 2 ventral longitudinal muscle 2 (1); muscle cell of abdominal 7 ventral longitudinal muscle 2 (1)
